Set: HCT116
Species: Homo sapiens
Database: Harmonizome dataset CCLE Cell Line Gene Mutation Profiles
Description: Human colon colorectal carcinoma cell line from a male organism. Human colon carcinoma cell line; established from the primary colon carcinoma of an adult man. (BRENDA Tissue and Enzyme Source Ontology, BTO_0001109)
Set type: cell line
Association: gene-cell line associations by mutation of gene in cell line
Measurement: gene mutation by hybrid capture sequencing

Genes (295):
ABI1, ACACA, ACVR2A, ADAM10, ADAM17, ADAM18, ADAM28, ADAM29, ADAMTS19, ADGRB1, ADGRG4, AFDN, AFF3, AFF4, AKAP12, AKAP4, AKAP9, ALPK1, ALS2, ARFGEF1, ARHGAP29, ASPH, ASPSCR1, ATIC, ATP11A,
ATRX, AXL, BAX, BCKDK, BCL11A, BCL9, BMPR2, BRCA2, BRD3, BRSK1, CACNA1F, CACNB2, CASP1, CASP2, CASP4, CCR1, CCR6, CDH1, CDK12, CDK14, CDK8, CDKL2, CDX2, CHD1, CHD8,
CHD9, CHEK2, CNTN5, CNTN6, CNTRL, COL1A1, COL3A1, CPNE5, CSMD3, CTBP2, CTNNB1, CXCL12, CXCR4, CYP27B1, DAB1, DACH1, DAPK2, DDIT3, DDR2, DICER1, DLC1, DOCK3, DST, DSTYK, EEF1D,
EIF4E, EIF4EBP1, EP300, EPHA5, EPHA6, ERBB3, ERCC5, FASN, FBN1, FBN2, FGF4, FGFR1, FGFR2, FLT3, FLT4, FN1, FOS, FOXO1, FOXP1, FURIN, GAS7, GHR, GLG1, GNAS, GRK4,
GTSE1, HAPLN1, HDLBP, HERC2, HGF, HIF1A, HIPK2, HSP90B1, IDH1, IL2RA, ILK, ISG15, ITGA10, ITGB1, ITPR1, ITPR2, KALRN, KAT6B, KDM5A, KDM6A, KIAA1549, KLK3, KLK7, KMT2C, KRAS,
KTN1, LATS1, LATS2, LCK, LCP1, LMNB2, LMTK2, LMTK3, LRP1, LRP1B, LRP2, LRP6, LRRC7, LRRK2, MAP3K1, MAP3K19, MAP3K2, MAP3K20, MAP3K8, MAP4K4, MAP4K5, MAPK11, MAPK9, MAPKAPK3, MARK3,
MAST2, MAST4, MASTL, MDM4, MECOM, MEF2A, MERTK, MET, MLH1, MLKL, MRTFA, MSH3, MST1R, MTMR11, MYH11, MYLK, N4BP2, NACA, NCAM1, NCAPD3, NCOA1, NCOA2, NEDD8, NEK3, NF1,
NFATC1, NIM1K, NIN, NIPBL, NLRP6, NPAP1, NR1H2, NR3C1, NTRK3, NUP214, NUTM1, OBSCN, OMD, OR4E2, P2RX7, PAK3, PAPPA, PAXIP1, PCDH15, PCSK7, PDE4DIP, PDGFB, PDIK1L, PDZRN4, PGR,
PHF3, PICALM, PIK3C2G, PIK3CA, PIK3CD, PIK3R1, PIK3R4, PINK1, PIP5K1C, PIP5KL1, PKN2, PLCG1, PLD1, PLEKHA5, PLK4, PREX2, PRKACB, PRKCA, PRKCB, PRKCG, PRKCI, PRKD1, PRKD3, PRKDC, PSMA4,
PTEN, PTPRT, RAD50, RANBP17, RAPGEF2, RARB, RASGRF1, REL, REM1, RHPN2, RIPK3, ROBO2, ROS1, RPL22, RPS6KA5, RUNX1T1, SEMA3B, SERPINB4, SGK1, SIK3, SLK, SMAD7, SMC2, SMG1, SMO,
SMURF1, SPP1, SPTAN1, SS18, STAT1, STAT5B, STIL, STK25, STKLD1, STRADA, TAF1L, TBCK, TBX18, TENM1, TFPT, TGFBR2, TIAM1, TNFRSF9, TNIK, TNK2, TNKS2, TNRC6B, TOP2A, TOP2B, TOX,
TPPP, TRIM24, TRIM42, TRIP11, TRPS1, TRRAP, TSHR, TTK, TTN, TWF2, TXK, UNC13C, VPS13B, WDHD1, WNK1, WRN, XPA, ZMYM2, ZNF331, ZNF423
